# MSGN1 (mesogenin 1)

Organism: Homo sapiens
Source: ChEA3 tissue library, fibroblast
Content: genes co-expressed with the factor in samples of this tissue

Co-expressed genes (300):
APLNR, WNT8A, ATP12A, HAND1, TBXT, LHX1, CFC1, DKK4, PSKH2, CCDC182, RP11-758I14.3, LRRTM1, KRT16P2, NTS, FREM1, PRTG, CER1, HPGD, TMPRSS11E, NME8, CBLN1, SERPINB9, CNTFR, EOMES, COCH,
MIXL1, ZAP70, SALL3, JAKMIP1, GLT1D1, CNTNAP2, KRT16P3, CFC1B, FGF4, CABS1, OR5AK4P, ERBB4, EVX1, KRT16P1, PIK3R5, CXADRP3, DLL3, RIPPLY1, SPATA16, RP11-554D14.4, PRR23D2, GYPB, NCAN, MUC3A, OR5AO1P,
NKD1, FGFR3, MAGEB17, YBX2, TBX22, TMEM88, AHSG, ZIC3, IGLON5, ZIC2, MT-ND3, HNRNPDLP4, MACROH2A2, GPR148, LARP7, LGR5, LRRC52, EIF3CL, LY6L, OTX2, COL6A4P2, OR6U2P, LZTS1, APELA, PPP1R1A,
SLC7A3, PRR23D1, SP5, ITGA9, GATA6, RP11-77P16.3, WNT3A, LAPTM4B, LGALS12, FBN3, TMEM132C, NKX1-2, AL008723.1, SPTBN2, GAL, CALCR, PLAAT5, CDH1, EPCAM, FXYD6, FOXN4, CRABP1, IL17RD, MUC4, NODAL,
KRTAP21-1, CACHD1, ARHGAP40, LIX1, CACNG5, SHISAL2B, IGDCC3, FOXI3, RP11-302K17.4, PRSS42P, C19orf84, AFDN, BAMBI, TSTD1, CLDN10, RP5-875O13.7, AC007326.12, GSC, NRARP, RFPL2, AC096664.2, RNF44, CRB2, CDX2, MERTK,
TCF15, AP1S2, MESP1, ALPL, MAPK4, RBPMS2, PRKX, PNMA3, CTD-2311M21.2, RHOXF1P1, SYT4, KLHL4, CYP2C8, GPC4, PLEKHG4B, IGSF3, KCNQ2, B4GALNT3, IL9R, PLXNA2, CARMIL2, ARHGAP4, SEMA6A, MTATP6P1, IGHV3-16,
CGNL1, VANGL2, GLRA4, GALNT8, RIMKLB, ISYNA1, ALPK3, MSANTD3-TMEFF1, RP13-726E6.2, ADRA2C, SHISA6, MED14, LRRN1, MARCKSL1, KLF2P3, KRTAP10-13P, RBBP8NL, CACNA1B, TUBB2B, MTND4P28, COX6CP14, FGFR2, MT-ATP8, POU2AF1, TUBBP5,
CTSV, DEFB104B, UGT3A2, CBS, RAB15, OLFM1, NOS2, NMRK2, RHOXF1, SLC16A9, MT-ND4L, SLFN13, AP1M2, SCG3, GPC3, TMOD1, SPSB4, SLC6A1, TPPP2, ZNF571, EPHX3, MEX3A, EFNA2, GH2, SDK2,
TNNT1, CRYGFP, IQCF5, CACNA2D2, PDE9A, COL9A3, TMEFF1, LPCAT1, CXADR, RP11-565H13.3, TRIM24, RP11-1003J3.1, RCOR2, MT-ATP6, USP11, JPH1, DSC2, GAD1, CLDN6, ZNF204P, GLDC, CBX2, TUNAR, MT-ND4, MT-CO3,
EIF4E1B, PDZD4, PDE7A, MYCN, TMEM278, ROR2, NOTUM, LRRN2, ARHGAP45, PRR21, GATA3, TEAD2, RP11-802H3.1, RP11-83M16.4, SALL4, HIC2, KEL, SCT, KDR, DMRTC1, ANP32A, B3GNT7, PTPN6, PCDHA6, PRR36,
OR6S1, HDAC2, SSBP3, AC138647.1, KCNK13, MTND1P21, NAP1L1, GTF2IP4, PODXL, PRSS50, UNC5C, VCX3B, NASP, PREX1, PRSS8, RP1-81D8.4, CDH3, TTLL4, BMP10, RCC2, L1TD1, HTR2C, AC142525.1, HTR1E, MESP2,
RP11-547M24.1, LIN28A, RP11-468N14.7, JPH3, VN1R51P, IGSF9, RBM38, FSHR, ZNF711, TC2N, ZNF649, ACSS3, KRT17P6, OR5BD1P, TMEM132E, VRTN, FABP5, KLHL23, LAMA1, ERICH2, H2BW1, CELSR3, PCDH19, ST6GAL1, VAMP8
